# inositol hexakisphosphate 1-kinase activity

Organism: Sus scrofa
Source: Gene Ontology annotations
Aspect: molecular function
Evidence codes: IEA electronic annotation

Catalysis of the reaction: 1D-myo-inositol hexakisphosphate + ATP = 1-diphospho-1D-myo-inositol 2,3,4,5,6-pentakisphosphate + ADP.

Genes annotated directly (2):
- PPIP5K2 (diphosphoinositol pentakisphosphate kinase 2): enables, IEA
- PPIP5K1 (diphosphoinositol pentakisphosphate kinase 1): enables, IEA

Identifier: GO:0052723
Parent terms: is a inositol hexakisphosphate kinase activity
